# MURAGLITAZAR

Organism: Homo sapiens
Source: DGIdb

Targets (6):
- ADRB1 (adrenoceptor beta 1): PharmGKB
- EDN1 (endothelin 1): PharmGKB
- PPARA (peroxisome proliferator activated receptor alpha): agonist; ChEMBL, TTD, TdgClinicalTrial
- PPARD (peroxisome proliferator activated receptor delta): DTC
- PPARG (peroxisome proliferator activated receptor gamma): agonist; ChEMBL, TdgClinicalTrial
- REN (renin): PharmGKB
